# GRK7 (G protein-coupled receptor kinase 7)

Organism: Homo sapiens
Source: KEA3, GTEx.coexp library
Content: genes co-expressed with the kinase across GTEx samples

Co-expressed genes (300):
RAPSN, PITX3, PSMD12, RPUSD4, BIN1, PPM1B, UBE2D3-AS1, ATP2A1-AS1, TBX15, KLHL38, USP24, TMEM233, ZYG11B, KANSL2, LRRC47, RYR1, MRPL14, LRRC66, PROB1, FEM1A, MNAT1, CUTC, MYBPC1, CUL4A, MYO18A,
LMOD3, HJV, JPH1, HEXIM2, HIF1AN, ADSL, MEMO1, NRAP, BTBD1, UBAC1, SMTNL2, PRKCQ, MYL11, USP13, LINC01563, ASB12, ITIH6, ADCY9, AIMP2, ASB16, NFE2L1, SIX1, DDX59, COQ8A, CAND2,
CYB5R1, CAP2, POLR3GL, RAB12, FASTKD5, FXR1, NPLOC4, DNASE1L1, MCPH1, LSMEM1, NAA30, EXOC8, TRIM63, KPNA3, YBX3, RPP25L, SNORA31B, RAF1, PHF20, CHRNB1, SRRD, BCL2L13, PSMD3, RRP15, ANKRD39,
CACNB1, POPDC1-AS1, DUSP13B, USP39, LRRC2, IP6K3, TPM3, OGFOD1, TAF12-DT, PCNT, OSBPL11, USF3, HOXC-AS1, PLEKHF1, EIF4E2, STAC3, MAFA, MYPN, TYW2, PSMD11, PYGM, USO1, NODAL, THAP11, ENDOG,
SNRNP27, ADRM1, NT5C1A, PRKAG3, GMPR, RNF123, PRECSIT, CUL5, MYOT, TAF3, NEDD4, PPP1R27, ABRAXAS2, AMFR, PITX2, IDI2, KBTBD4, PTCD1, NEU3, CAV3, C19orf47, DCAF6, VPS72, PACSIN3, EYA4,
EMC6, CDC37L1, SPRTN, SYPL2, KLHL30, UBE2D4, PFKM, KPNA4, CFAP61, EGLN1, ZNF865, RASA4, EEPD1, MYBPC2, TNNC2, RASA4B, MYOD1, KCNA7, FZD9, UBR3, ILRUN, CHRNA10, CCDC43, PRCC, KLHL8,
TBX1, ZNF592, KCNJ11, MYF5, ZBTB43, DUSP29, MYL1, CLIP1, TEAD4, PYGO1, CAPN3, PLAA, CLTCL1, ZNF579, TMEM38B, PRRT3-AS1, DHRS7, TRIM52-AS1, HSF2, PHKA1, RAD23A, TNNT1, PGM1, SIX4, E2F6,
MRPS18A, SLC29A2, SMG1P5, ANKRD23, P2RY2, PPP6C, CTDNEP1, CACNG1, ADSS1, SH3BGR, CNOT4, KEAP1, PSMD7, UBE2D1, POPDC3, ATP2A1, UTP11, SCHIP1, NAA50, OPTN, PHKG1, LSM10, OBSCN, TXLNB, TADA2B,
USP38, KLHL40, FXR2, C15orf61, ABRA, KLHL41, STRIT1, FHL3, RTN2, UCP3, TFIP11, MYLK4, ENO3, BEST3, ATF1, KPNA1, TMEM11, UBFD1, LINGO4, SPTB, ASB2, TTN, GPATCH3, LINC01996, ZSCAN21,
TNNI2, CACNG6, CASQ1, BRF2, CHMP1B, CACNA1S, RAI1-AS1, MACROD1, CHAF1B, ALPK3, PLCD4, JSRP1, WHAMM, SSH2, KLHL34, MYF6, RGS9BP, POLR3E, METTL22, ART3, DNAJB6, PRKAR2A, COPS3, UBE2G1, TMEM38A,
ART1, CAB39, PSMC1, TRDN, TMOD4, SYNC, SPPL2A, NEB, PVRIG, MYOZ1, EPS15L1, MIOS, TMEM201, UFD1, ECPAS, TIMM29, GYG1, MYO18B, HOXC10, HOXC9, P2RX6, MRLN, PPP3CC, SNORD116-12, PGPEP1L,
LBX1, RPS6KA3, ACTA1, TNNT3, MAPK12, RPL3L, CMYA5, PDCD2L, KCMF1, ASB8, TRIM54, SCN4A, TRIM72, SLC16A10, ABLIM2, HOMER3-AS1, RP9, UBE3A, ASB5, ZRANB1, CAVIN4, CKM, PHTF2, SIX2, NFATC3
